Set: Apoptotic factor-mediated response
Species: Homo sapiens
Database: Harmonizome dataset Reactome Pathways 2024
Link: https://reactome.org/PathwayBrowser/#/R-HSA-111471
Set type: pathway
Association: protein-pathway associations from curated pathways
Measurement: association by literature curation

Genes (20):
APAF1, APIP, AVEN, BAK1, BAX, C1QBP, CARD8, CASP3, CASP7, CASP9, CDKN2A, CYCS, DIABLO, GSDMD, GSDME, MAPK1, MAPK3, SEPTIN4, UACA, XIAP
